Gene list: Odontogenic Myxoma
Species: Homo sapiens
Database: Harmonizome dataset DisGeNET Gene-Disease Associations
Link: https://www.disgenet.org/browser/0/1/0/C0334569
Set type: disease
Association: gene-disease associations curated from genetic association studies
Measurement: genetic association by data aggregation from genome-wide association and other genetic association studies

Genes (7):
- BCL2 (BCL2 apoptosis regulator)
- BMP4 (bone morphogenetic protein 4)
- FGF8 (fibroblast growth factor 8)
- GNAS (GNAS complex locus)
- MMP2 (matrix metallopeptidase 2)
- TNFRSF11A (TNF receptor superfamily member 11a)
- TNFRSF11B (TNF receptor superfamily member 11b)
